Regulator: DEDD (death effector domain containing)
Species: Homo sapiens
Database: RegNetwork

Targets (9):
- DEDD2 (death effector domain containing 2)
- CASP10 (caspase 10)
- KRT18 (keratin 18)
- CASP8 (caspase 8)
- KRT8 (keratin 8)
- GTF3C1 (general transcription factor IIIC subunit 1)
- FADD (Fas associated via death domain)
- CFLAR (CASP8 and FADD like apoptosis regulator)
- CASP3 (caspase 3)
